BIOCARTA_G2_PATHWAY
Mus musculus, MSigDB 2026.2.Mm, BioCarta pathways

Cell Cycle: G2/M Checkpoint. The G2/M DNA damage checkpoint prevents the cell from entering mitosis (M phase) if the genome is damaged. The Cdc2-cyclin B kinase is pivotal in regulating this transition. During G2 phase, Cdc2 is maintained in an inactive state by the kinases Wee1 and Mt1. As cells approach M phase, the phosphatase Cdc25 is activated, perhaps by the polo-kinase Pik1. Cdc25 then activates Cdc2, establishing a feedback amplification loop that efficiently drives the cell into mitosis. DNA damage activates the DNA-PK/ATM/ATR kinases, initiating two parallel cascades that inactivate Cdc2-cyclin B. The first cascade rapidly inhibits progression into mitosis: the CHK kinases phosphorylate and inactivate Cdc25, which can no longer activate Cdc2. The second cascade is slower. Phosphorylation of p53 dissociates it from MDM2, activating its DNA binding activity. Acetylation by p300/PCAF further activates its transcriptional activity. The genes that are turned on by p53 constitute effectors of this second cascade. They include 14-3-3s, which binds to the phosphorylated Cdc2-cyclin B kinase and exports it from the nucleus; GADD45, which apparently binds to and dissociates the Cdc2-cyclin B kinase; and p21Cip1, an inhibitor of a subset of the cyclin-dependent kinases including Cdc2 (CDK1).

Members (22):
Mdm2, Atr, Cdk1, Rps6ka1, Chek1, Cdkn1a, Cdc25a, Cdc25b, Brca1, Ep300, Ywhah, Prkdc, Ccnb1, Ywhaq, Cdc25c, Cdc34, Trp53, Plk1, Cdkn2d, Gadd45a, Myt1, Wee1
